Relations of Homo sapiens SNX9 in curated interaction databases, through Pathway Commons

SNX9 interacts with AAGAB (IntAct) [PMID 28877994]; AAK1 (IntAct) [PMID 28877994]; AASDHPPT (IntAct) [PMID 28877994]; ABLIM1 (IntAct) [PMID 28877994]; ACAA1 (IntAct) [PMID 28877994]; ACAT1 (IntAct) [PMID 28877994]; ACLY (IntAct) [PMID 28877994]; ACTC1 (IntAct) [PMID 28877994]; ACTG1 (IntAct) [PMID 28877994]; ACTL8 (IntAct) [PMID 28877994]; ACTN1 (IntAct) [PMID 28877994]; ACTN4 (IntAct) [PMID 28877994]; ACTR1A (IntAct) [PMID 28877994]; ACTR2 (IntAct) [PMID 28877994]; ACTR3 (IntAct/BioGRID) [PMID 28877994, 34079125]; ADA (IntAct) [PMID 28877994]; ADAM10 (IntAct) [PMID 25036101]; ADAM12 (IntAct) [PMID 25825872]; ADAM15 (IntAct/BioGRID/HPRD) [PMID 10531379, 16374509, 25825872]; ADAM17 (IntAct) [PMID 25036101]; ADAM19 (IntAct) [PMID 25825872]; ADAM8 (IntAct) [PMID 25825872]; ADAM9 (IntAct/BioGRID/HPRD) [PMID 10531379, 25825872]; ADD1 (IntAct) [PMID 28877994]; ADD3 (IntAct) [PMID 28877994].
SNX9 interacts with ADRM1 (IntAct) [PMID 28877994]; AGO2 (IntAct/BioGRID) [PMID 25681748, 28877994]; AHCY (IntAct) [PMID 28877994]; AHNAK (IntAct) [PMID 28877994]; AHSA1 (IntAct) [PMID 28877994]; AIMP1 (IntAct) [PMID 28877994]; AIMP2 (IntAct) [PMID 28877994]; ALDOA (IntAct) [PMID 28877994]; ALPG (IntAct) [PMID 28877994]; ALPI (IntAct) [PMID 28877994]; ANAPC16 (BioGRID) [PMID 35271311]; ANKFY1 (BioGRID) [PMID 34079125]; ANXA2 (IntAct) [PMID 28877994]; ANXA7 (IntAct) [PMID 28877994]; AP1B1 (IntAct/BioGRID) [PMID 28514442, 28877994, 33961781]; AP1G1 (IntAct/BioGRID) [PMID 15758025, 28877994]; AP1M1 (IntAct) [PMID 28877994]; AP1M2 (IntAct) [PMID 28877994]; AP2A1 (IntAct/BioGRID) [PMID 28514442, 28877994, 33961781]; AP2A2 (IntAct/BioGRID) [PMID 28514442, 28877994, 33961781]; AP2B1 (IntAct/BioGRID) [PMID 28514442, 28877994, 34079125]; AP2M1 (IntAct/BioGRID) [PMID 28514442, 28877994, 33961781]; AP2S1 (BioGRID) [PMID 33961781]; APOBEC3F (IntAct) [PMID 28877994]; APOE (IntAct) [PMID 28877994].
SNX9 interacts with ARFGAP1 (IntAct) [PMID 28877994]; ARPC1A (IntAct) [PMID 28877994]; ARPC1B (IntAct) [PMID 28877994]; ARPC2 (IntAct) [PMID 28877994]; ARRB2 (IntAct) [PMID 37100772]; ASAP1 (IntAct) [PMID 16636290]; ASH2L (IntAct) [PMID 28877994]; ATP1A1 (IntAct) [PMID 28877994]; ATP1B3 (IntAct) [PMID 28877994]; ATP6AP1 (IntAct) [PMID 28877994]; ATP6V0A1 (IntAct) [PMID 28877994]; ATP6V0D1 (IntAct) [PMID 28877994]; ATP6V1A (IntAct) [PMID 28877994]; ATP6V1C1 (IntAct) [PMID 28877994]; ATRAID (IntAct) [PMID 18388313]; ATXN2L (IntAct) [PMID 28877994]; AURKA (IntAct/BioGRID) [PMID 26186194, 28514442, 28877994, 32989298, 33961781]; BAG5 (IntAct) [PMID 28877994]; BAP1 (BioGRID) [PMID 35446349]; BASP1 (IntAct) [PMID 28877994]; BCKDK (BioGRID) [PMID 35271311]; BICD1 (BioGRID) [PMID 28718761]; BICD2 (BioGRID) [PMID 28718761]; BIN1 (IntAct) [PMID 28877994]; BMI1 (IntAct) [PMID 34316702].
SNX9 interacts with BMP2K (IntAct) [PMID 28877994]; BOD1L1 (IntAct) [PMID 28877994]; BRCA1 (BioGRID) [PMID 26831064]; BRD4 (BioGRID) [PMID 30554943]; BST2 (IntAct) [PMID 28877994]; BUB3 (IntAct) [PMID 28877994]; BZW1 (IntAct) [PMID 28877994]; C10orf88 (IntAct) [PMID 28877994]; C11orf52 (BioGRID) [PMID 34079125]; C1QBP (IntAct) [PMID 28877994]; C1orf198 (IntAct) [PMID 28877994]; C1orf35 (IntAct) [PMID 28877994]; C9orf78 (BioGRID) [PMID 35241646]; CADM1 (IntAct) [PMID 28877994]; CALCOCO1 (IntAct) [PMID 28877994]; CALCOCO2 (IntAct) [PMID 28877994]; CALD1 (IntAct) [PMID 28877994]; CALR (IntAct) [PMID 28877994]; CAPRIN1 (IntAct) [PMID 28877994]; CAPZA1 (IntAct) [PMID 28877994]; CAPZA2 (IntAct) [PMID 28877994]; CASK (IntAct) [PMID 28877994]; CCAR2 (IntAct) [PMID 28877994]; CCNF (BioGRID) [PMID 36114006]; CCNY (IntAct) [PMID 28877994].
SNX9 interacts with CCT3 (IntAct) [PMID 28877994]; CCT5 (IntAct) [PMID 28877994]; CCT6A (IntAct) [PMID 28877994]; CCT8 (IntAct) [PMID 28877994]; CD2AP (IntAct) [PMID 28877994]; CD55 (IntAct) [PMID 28877994]; CDC42 (BioGRID) [PMID 31871319]; CDCA3 (IntAct) [PMID 28877994]; CDH1 (IntAct/BioGRID) [PMID 25468996, 28877994]; CEBPA (IntAct) [PMID 28877994]; CFL1 (IntAct) [PMID 28877994]; CFTR (IntAct/BioGRID) [PMID 17110338, 36012204]; CGN (IntAct) [PMID 28877994]; CHMP4B (IntAct) [PMID 28877994]; CHORDC1 (IntAct) [PMID 28877994]; CIAO1 (IntAct) [PMID 28877994]; CIAPIN1 (IntAct) [PMID 28877994]; CIC (BioGRID) [PMID 29844126]; CKAP4 (IntAct) [PMID 28877994]; CKB (IntAct) [PMID 28877994]; CLDND1 (IntAct) [PMID 28877994]; CLEC14A (BioGRID) [PMID 23979707]; CLINT1 (IntAct) [PMID 28877994]; CLNS1A (IntAct) [PMID 28877994]; CLTA (IntAct) [PMID 28877994].
SNX9 interacts with CLTB (IntAct) [PMID 28877994]; CLTC (IntAct/BioGRID/HPRD) [PMID 11799118, 12952949, 28877994, 37100772, 37219487]; CLU (IntAct) [PMID 28877994]; CLXN (BioGRID) [PMID 33961781]; CMAS (IntAct) [PMID 28877994]; CNN2 (IntAct) [PMID 28877994]; CNN3 (IntAct) [PMID 28877994]; CNP (IntAct) [PMID 28877994]; CNTN4 (IntAct) [PMID 28877994]; COBL (IntAct) [PMID 28877994]; COBLL1 (IntAct) [PMID 28877994]; COPG1 (IntAct) [PMID 28877994]; COPS3 (IntAct) [PMID 28877994]; COPS4 (IntAct) [PMID 28877994]; COPS5 (IntAct/BioGRID) [PMID 21145461]; CORO1B (IntAct) [PMID 28877994]; CORO1C (IntAct) [PMID 28877994]; CPNE1 (IntAct) [PMID 28877994]; CPNE5 (IntAct/BioGRID) [PMID 28514442, 33961781]; CPSF3 (IntAct) [PMID 28877994]; CRACD (IntAct) [PMID 28877994]; CRKL (IntAct) [PMID 28877994]; CSNK1A1 (IntAct) [PMID 28877994]; CSNK1D (IntAct) [PMID 28877994]; CSNK1G3 (IntAct) [PMID 28877994].
SNX9 interacts with CSNK2A1 (IntAct/BioGRID) [PMID 28877994, 35271311]; CSNK2B (BioGRID) [PMID 35271311]; CTBP1 (BioGRID) [PMID 36688959]; CTNNA1 (IntAct) [PMID 28877994]; CTNNB1 (IntAct) [PMID 28877994]; CTNND1 (IntAct) [PMID 28877994]; CTTN (IntAct) [PMID 28877994]; CUL3 (IntAct/BioGRID) [PMID 21145461]; CUL4A (BioGRID) [PMID 32235678]; CXADR (IntAct/BioGRID) [PMID 28877994, 34079125]; CXXC1 (IntAct) [PMID 28877994]; CYB561A3 (BioGRID) [PMID 23146885]; DAB2 (IntAct) [PMID 28877994]; DAPK1 (IntAct/BioGRID) [PMID 29513927]; DAPK3 (BioGRID) [PMID 36736316]; DBN1 (IntAct) [PMID 28877994]; DCAF7 (IntAct) [PMID 28877994]; DCP1A (IntAct) [PMID 28877994]; DCP1B (IntAct) [PMID 28877994]; DCUN1D3 (IntAct) [PMID 28877994]; DDX1 (IntAct) [PMID 28877994]; DDX17 (IntAct) [PMID 28877994]; DDX20 (IntAct) [PMID 28877994]; DDX21 (IntAct) [PMID 28877994]; DDX3X (IntAct) [PMID 28877994].
SNX9 interacts with DDX41 (IntAct) [PMID 28877994]; DDX42 (IntAct) [PMID 28877994]; DDX5 (IntAct) [PMID 28877994]; DDX6 (IntAct) [PMID 28877994]; DENND1A (IntAct) [PMID 28877994]; DHCR7 (IntAct) [PMID 28877994]; DHPS (IntAct) [PMID 28877994]; DHX15 (IntAct) [PMID 28877994]; DICER1 (IntAct) [PMID 28877994]; DLG1 (IntAct) [PMID 28877994]; DLGAP5 (IntAct) [PMID 37219487]; DLST (IntAct) [PMID 28877994]; DNAJA1 (IntAct) [PMID 28877994]; DNAJA2 (IntAct) [PMID 28877994]; DNAJA3 (IntAct) [PMID 28877994]; DNAJB1 (IntAct) [PMID 28877994]; DNAJB11 (IntAct) [PMID 28877994]; DNAJB12 (IntAct) [PMID 28877994]; DNAJB2 (IntAct) [PMID 28877994]; DNM1 (IntAct/BioGRID/HPRD) [PMID 15703209, 16137687, 18353773, 28514442, 33961781, 35271311]; DNM2 (IntAct/BioGRID/HPRD) [PMID 12952949, 15299020, 15703209, 18388313, 27107012, 28514442 and 2 more]; DNM3 (IntAct/BioGRID) [PMID 28514442, 33961781, 35271311]; DNMBP (IntAct/BioGRID) [PMID 28877994, 32203420]; DPP4 (IntAct) [PMID 28877994]; DPPA4 (IntAct/BioGRID) [PMID 26186194, 28514442, 33961781].
SNX9 interacts with DRG1 (IntAct) [PMID 28877994]; DSG2 (IntAct) [PMID 28877994]; DSP (IntAct) [PMID 28877994]; DVL2 (BioGRID) [PMID 36398662]; DYNC1LI1 (BioGRID) [PMID 28718761]; ECH1 (IntAct) [PMID 29426014]; ECI2 (IntAct) [PMID 29426014]; EDC3 (IntAct) [PMID 28877994]; EDC4 (IntAct) [PMID 28877994]; EEF1A1 (IntAct) [PMID 28877994]; EEF1D (IntAct) [PMID 28877994]; EEF1G (IntAct) [PMID 28877994]; EEF2 (IntAct) [PMID 28877994]; EGFR (IntAct/BioGRID) [PMID 24658140, 25402006, 31980649]; EGLN3 (BioGRID) [PMID 26972000]; EHD1 (IntAct) [PMID 28877994]; EIF2S1 (IntAct) [PMID 28877994]; EIF3A (IntAct) [PMID 28877994]; EIF3B (IntAct) [PMID 28877994]; EIF3D (IntAct) [PMID 28877994]; EIF3G (IntAct) [PMID 28877994]; EIF3H (IntAct) [PMID 28877994]; EIF3I (IntAct) [PMID 28877994]; EIF3J (IntAct) [PMID 28877994]; EIF3M (IntAct) [PMID 28877994].
SNX9 interacts with EIF4A1 (IntAct) [PMID 28877994]; EIF4A3 (IntAct) [PMID 28877994]; EIF4B (IntAct) [PMID 28877994]; EIF4ENIF1 (IntAct) [PMID 28877994]; ELAVL1 (IntAct) [PMID 28877994]; EMD (IntAct) [PMID 28877994]; EML4 (IntAct) [PMID 28877994]; EMP2 (IntAct) [PMID 28877994]; EP300 (BioGRID) [PMID 33742100]; EPB41L1 (IntAct) [PMID 28877994]; EPB41L2 (IntAct) [PMID 28877994]; EPB41L5 (IntAct) [PMID 28877994]; EPCAM (IntAct) [PMID 28877994]; EPN1 (IntAct) [PMID 28877994]; EPN3 (IntAct) [PMID 28877994]; EPRS1 (IntAct) [PMID 28877994]; EPS15 (IntAct) [PMID 28877994]; EPS15L1 (IntAct) [PMID 28877994]; EPS8L2 (IntAct) [PMID 28877994]; EPSTI1 (IntAct) [PMID 28877994]; ERAL1 (IntAct) [PMID 28877994]; ERBB2 (IntAct) [PMID 34591642]; ERLIN1 (IntAct) [PMID 28877994]; ERLIN2 (IntAct) [PMID 28877994]; ERP44 (IntAct) [PMID 28877994].
SNX9 interacts with EXOSC7 (IntAct) [PMID 28877994]; EXOSC8 (IntAct) [PMID 28877994]; EZR (IntAct) [PMID 28877994]; FAM221A (IntAct) [PMID 28877994]; FAM90A1 (IntAct) [PMID 35016035]; FARP1 (IntAct) [PMID 28877994]; FASLG (IntAct/BioGRID) [PMID 19807924, 26186194]; FASN (IntAct) [PMID 28877994]; FBF1 (IntAct/BioGRID) [PMID 26638075]; FBXO2 (BioGRID) [PMID 35831314]; FBXO22 (IntAct) [PMID 28877994]; FCHO2 (IntAct) [PMID 28877994]; FCHSD1 (IntAct/BioGRID) [PMID 28514442, 33961781]; FDFT1 (IntAct) [PMID 28877994]; FH (IntAct) [PMID 28877994]; FLII (IntAct) [PMID 28877994]; FLNA (IntAct) [PMID 28877994]; FLOT1 (IntAct) [PMID 28877994]; FLOT2 (IntAct) [PMID 28877994]; FMNL2 (IntAct) [PMID 28877994]; FMR1 (IntAct) [PMID 28877994]; FN3K (IntAct) [PMID 28877994]; FOLR1 (IntAct) [PMID 28877994]; FOXG1 (IntAct/BioGRID) [PMID 25609649]; FOXK2 (IntAct/BioGRID) [PMID 25609649].
SNX9 interacts with FUS (IntAct) [PMID 28877994]; FXR1 (IntAct) [PMID 28877994]; G3BP1 (IntAct) [PMID 28877994]; G3BP2 (IntAct) [PMID 28877994]; GAK (IntAct) [PMID 28877994]; GANAB (IntAct) [PMID 28877994]; GAPDH (IntAct) [PMID 28877994]; GARS1 (BioGRID) [PMID 33961781]; GCH1 (IntAct/BioGRID) [PMID 30833792]; GDI2 (IntAct) [PMID 28877994]; GEMIN2 (IntAct) [PMID 28877994]; GEMIN4 (IntAct) [PMID 28877994]; GEMIN5 (IntAct) [PMID 28877994]; GEMIN8 (IntAct) [PMID 28877994]; GGH (IntAct) [PMID 28877994]; GIPC1 (IntAct) [PMID 28877994]; GJA1 (IntAct) [PMID 28877994]; GLDC (IntAct/BioGRID) [PMID 28877994, 34244482]; GLG1 (IntAct) [PMID 28877994]; GLRX3 (IntAct) [PMID 28877994]; GNA11 (IntAct) [PMID 28877994]; GNA13 (IntAct) [PMID 28877994]; GNAI2 (IntAct) [PMID 28877994]; GNAI3 (IntAct) [PMID 28877994]; GNAQ (IntAct) [PMID 28877994].
SNX9 interacts with GNAS (IntAct) [PMID 28877994]; GNB1 (IntAct) [PMID 28877994]; GNB2 (IntAct) [PMID 28877994]; GNPDA1 (IntAct) [PMID 28877994]; GPC1 (IntAct) [PMID 28877994]; GPC3 (IntAct) [PMID 28877994]; GPRC5A (IntAct) [PMID 28877994]; GPRC5C (IntAct) [PMID 28877994]; GSN (IntAct) [PMID 28877994]; GTF2I (IntAct) [PMID 28877994]; GTSE1 (IntAct/BioGRID) [PMID 26496610, 37219487]; GULP1 (IntAct) [PMID 28877994]; H1-2 (IntAct) [PMID 28877994]; H1-5 (IntAct) [PMID 28877994]; HADHA (IntAct) [PMID 28877994]; HADHB (IntAct) [PMID 28877994]; HCFC1 (IntAct) [PMID 28877994]; HDAC1 (IntAct/BioGRID) [PMID 26496610]; HDLBP (IntAct) [PMID 28877994]; HELZ (IntAct) [PMID 28877994]; HIP1 (IntAct) [PMID 28877994]; HLA-A (IntAct) [PMID 28877994]; HNRNPA0 (IntAct) [PMID 28877994]; HNRNPA1 (IntAct) [PMID 28877994]; HNRNPA2B1 (IntAct) [PMID 28877994].
SNX9 interacts with HNRNPA3 (IntAct) [PMID 28877994]; HNRNPAB (IntAct) [PMID 28877994]; HNRNPC (IntAct) [PMID 28877994]; HNRNPD (IntAct) [PMID 28877994]; HNRNPDL (IntAct) [PMID 28877994]; HNRNPF (IntAct) [PMID 28877994]; HNRNPH3 (IntAct) [PMID 28877994]; HNRNPK (IntAct/BioGRID) [PMID 28514442, 28877994, 33961781]; HNRNPL (IntAct/BioGRID) [PMID 28611215, 28877994]; HNRNPM (IntAct) [PMID 28877994]; HSD17B4 (IntAct) [PMID 28877994]; HSDL2 (IntAct) [PMID 28877994]; HSP90AA1 (IntAct) [PMID 28877994]; HSP90AB1 (IntAct) [PMID 28877994]; HSP90B1 (IntAct) [PMID 28877994]; HSPA1A (IntAct) [PMID 28877994]; HSPA1B (IntAct) [PMID 28877994]; HSPA5 (IntAct) [PMID 28877994]; HSPA8 (IntAct) [PMID 28877994]; HSPA9 (IntAct) [PMID 28877994]; HSPBP1 (IntAct) [PMID 28877994]; HSPD1 (IntAct) [PMID 28877994]; HSPH1 (IntAct) [PMID 28877994]; HYCC1 (IntAct) [PMID 28877994]; IARS1 (IntAct) [PMID 28877994].
SNX9 interacts with IDH1 (IntAct) [PMID 28877994]; IGF2BP1 (IntAct) [PMID 28877994]; IGF2BP2 (IntAct) [PMID 28877994]; IGF2BP3 (IntAct) [PMID 28877994]; ILF2 (IntAct) [PMID 28877994]; INPP5A (IntAct) [PMID 28877994]; IQGAP1 (IntAct) [PMID 28877994]; ITCH (IntAct/BioGRID) [PMID 20491914]; ITM2B (IntAct) [PMID 28877994]; JUP (IntAct) [PMID 28877994]; KCNK3 (IntAct) [PMID 36012204]; KCTD3 (IntAct) [PMID 28877994]; KHDRBS1 (IntAct/BioGRID) [PMID 22745667, 28877994]; KHSRP (IntAct) [PMID 28877994]; KIF5B (IntAct) [PMID 28877994]; KIFBP (BioGRID) [PMID 35271311]; KIN (IntAct) [PMID 28877994]; KPNA1 (IntAct) [PMID 28877994]; KPNA3 (IntAct) [PMID 28877994]; KPNB1 (IntAct) [PMID 28877994]; KRAS (BioGRID) [PMID 34079125]; LACTB (IntAct) [PMID 28877994]; LAD1 (IntAct) [PMID 28877994]; LARP1 (IntAct) [PMID 28877994]; LASP1 (IntAct) [PMID 28877994].
SNX9 interacts with LDHA (IntAct) [PMID 28877994]; LDHB (IntAct) [PMID 28877994]; LGALS8 (IntAct) [PMID 28877994]; LIMA1 (IntAct) [PMID 28877994]; LIMCH1 (IntAct) [PMID 28877994]; LIN28A (IntAct) [PMID 34816099]; LMAN1 (IntAct) [PMID 15703209]; LMBR1L (BioGRID) [PMID 31073040]; LMNA (IntAct) [PMID 28877994]; LMNB1 (IntAct) [PMID 28877994]; LMO7 (IntAct) [PMID 28877994]; LRPAP1 (IntAct) [PMID 28877994]; LRPPRC (IntAct) [PMID 28877994]; LRRC59 (IntAct) [PMID 28877994]; LRRK1 (IntAct/BioGRID) [PMID 24947832, 29513927]; LRRK2 (IntAct) [PMID 24947832]; LSM11 (IntAct) [PMID 28877994]; LSM14A (IntAct) [PMID 28877994]; LUZP1 (IntAct) [PMID 28877994]; LYN (BioGRID) [PMID 34079125, 36736316]; MALSU1 (IntAct) [PMID 28877994]; MAP4 (IntAct) [PMID 28877994]; MAP4K3 (BioGRID) [PMID 32640226]; MAP4K5 (BioGRID) [PMID 32640226]; MAP7D2 (IntAct) [PMID 28877994].
SNX9 interacts with MAPK1 (IntAct) [PMID 28877994]; MAPK14 (IntAct) [PMID 28877994]; MARCKS (IntAct) [PMID 28877994]; MARCKSL1 (IntAct) [PMID 28877994]; MATR3 (IntAct) [PMID 28877994]; MAU2 (BioGRID) [PMID 31010829]; MCM2 (BioGRID) [PMID 25963833]; MCM3 (IntAct) [PMID 28877994]; MCM5 (IntAct) [PMID 28877994]; MDH1 (IntAct) [PMID 28877994]; MDH2 (IntAct) [PMID 28877994]; MECOM (BioGRID) [PMID 23858473]; MED28 (IntAct/BioGRID) [PMID 16964398]; MED4 (IntAct) [PMID 28877994]; MFGE8 (IntAct) [PMID 28877994]; MICALL1 (IntAct) [PMID 28877994]; MISP (IntAct) [PMID 28877994]; MLYCD (IntAct/BioGRID) [PMID 28514442]; MOCOS (IntAct) [PMID 28877994]; MOV10 (IntAct) [PMID 28877994]; MPHOSPH6 (BIND/IntAct/HPRD) [PMID 15231747]; MPRIP (IntAct) [PMID 28877994]; MSI2 (IntAct) [PMID 28877994]; MTUS1 (IntAct) [PMID 28877994]; MTUS2 (IntAct) [PMID 28877994].
SNX9 interacts with MVP (IntAct) [PMID 28877994]; MYH9 (IntAct) [PMID 28877994]; MYL12B (IntAct) [PMID 28877994]; MYL6 (IntAct) [PMID 28877994]; MYO18A (IntAct) [PMID 28877994]; MYO1B (IntAct) [PMID 28877994]; MYO1D (IntAct) [PMID 28877994]; MYO6 (IntAct) [PMID 28877994]; MYOF (IntAct) [PMID 28877994]; NAA40 (BioGRID) [PMID 33916271]; NACA (IntAct) [PMID 28877994]; NAF1 (IntAct/BioGRID) [PMID 26496610]; NAGK (IntAct) [PMID 28877994]; NAP1L1 (IntAct) [PMID 28877994]; NAPA (IntAct) [PMID 28877994]; NAPG (IntAct) [PMID 28877994]; NCBP1 (IntAct) [PMID 28877994]; NCL (IntAct) [PMID 28877994]; NDE1 (IntAct) [PMID 28877994]; NDUFS2 (IntAct) [PMID 28877994]; NECAP1 (IntAct) [PMID 28877994]; NHERF2 (IntAct) [PMID 28877994]; NIPBL (BioGRID) [PMID 31010829]; NPHP1 (IntAct/BioGRID) [PMID 26638075]; NPM1 (IntAct) [PMID 28877994].
SNX9 interacts with NSF (IntAct) [PMID 28877994]; NTRK1 (BioGRID) [PMID 25921289]; NUDC (IntAct) [PMID 28877994]; NUFIP2 (IntAct) [PMID 28877994]; NUMB (IntAct) [PMID 28877994]; NWD1 (IntAct) [PMID 28877994]; OAS1 (IntAct) [PMID 28877994]; OAT (IntAct) [PMID 28877994]; OBSL1 (BioGRID) [PMID 24711643]; OCLN (IntAct/BioGRID) [PMID 28877994, 34079125]; OCRL (IntAct/BioGRID) [PMID 25107275, 27173435, 28877994]; OGT (IntAct) [PMID 28877994]; OLA1 (IntAct) [PMID 28877994]; OSBPL8 (IntAct) [PMID 28877994]; P4HB (IntAct) [PMID 28877994]; PA2G4 (IntAct) [PMID 28877994]; PABPC1 (IntAct) [PMID 28877994]; PACSIN2 (IntAct) [PMID 28877994]; PAICS (IntAct) [PMID 28877994]; PAK2 (HPRD) [PMID 16374509]; PALM (IntAct) [PMID 28877994]; PALM2AKAP2 (IntAct) [PMID 28877994]; PALM3 (IntAct) [PMID 28877994]; PALS1 (IntAct) [PMID 28877994]; PALS2 (BioGRID/HPRD) [PMID 15231747].
SNX9 interacts with PATL1 (IntAct) [PMID 28877994]; PAWR (IntAct) [PMID 28877994]; PBXIP1 (IntAct) [PMID 28877994]; PCBP1 (IntAct) [PMID 28877994]; PCBP2 (IntAct) [PMID 28877994]; PCGF3 (BioGRID) [PMID 35271311]; PCGF5 (BioGRID) [PMID 35271311]; PCNA (IntAct) [PMID 28877994]; PCYT1A (IntAct) [PMID 28877994]; PDHA1 (IntAct) [PMID 28877994]; PDLIM1 (IntAct) [PMID 28877994]; PDLIM2 (IntAct) [PMID 28877994]; PFN1 (BioGRID) [PMID 34079125]; PGD (IntAct) [PMID 28877994]; PGK1 (IntAct) [PMID 28877994]; PHB1 (BioGRID) [PMID 27025967]; PHB2 (IntAct) [PMID 28877994]; PHGDH (IntAct) [PMID 28877994]; PI4KA (BioGRID) [PMID 17242350]; PICALM (IntAct) [PMID 28877994]; PIK3C2A (IntAct) [PMID 28877994]; PIK3CA (BioGRID) [PMID 17242350]; PIK3R1 (BioGRID) [PMID 17242350]; PIK3R5 (BioGRID) [PMID 17242350]; PLBD1 (IntAct) [PMID 28877994].
SNX9 interacts with PLEKHA4 (BioGRID) [PMID 31091453]; PLEKHA7 (IntAct) [PMID 28877994]; PLEKHG3 (IntAct) [PMID 28877994]; PLIN3 (IntAct) [PMID 28877994]; PLS1 (IntAct) [PMID 28877994]; PLS3 (IntAct) [PMID 28877994]; PNN (IntAct) [PMID 28877994]; POLDIP2 (IntAct) [PMID 28877994]; PON2 (IntAct) [PMID 28877994]; POTEE (IntAct) [PMID 28877994]; PPA1 (IntAct) [PMID 28877994]; PPL (IntAct) [PMID 28877994]; PPME1 (IntAct) [PMID 28877994]; PPP1CA (IntAct) [PMID 28877994]; PPP1CB (IntAct) [PMID 28877994]; PPP1R12A (IntAct) [PMID 28877994]; PPP1R9B (IntAct) [PMID 28877994]; PPP2CB (IntAct) [PMID 28877994]; PPP2R1A (IntAct) [PMID 28877994]; PRKACA (IntAct) [PMID 28877994]; PRKAG1 (IntAct) [PMID 28877994]; PRKN (BioGRID) [PMID 35256949, 35509820]; PRMT1 (IntAct) [PMID 28877994]; PRMT5 (IntAct) [PMID 28877994]; PROCR (IntAct) [PMID 28877994].
SNX9 interacts with PRPSAP2 (IntAct) [PMID 28877994]; PRSS8 (IntAct) [PMID 28877994]; PSMC5 (IntAct) [PMID 28877994]; PSMC6 (IntAct) [PMID 28877994]; PSMD11 (IntAct) [PMID 28877994]; PSMD13 (IntAct) [PMID 28877994]; PSMD6 (IntAct) [PMID 28877994]; PSMD7 (IntAct) [PMID 28877994]; PTBP1 (IntAct) [PMID 28877994]; PURA (IntAct) [PMID 28877994]; QARS1 (IntAct) [PMID 28877994]; QPRT (IntAct) [PMID 28877994]; RAE1 (IntAct) [PMID 28877994]; RAI14 (IntAct) [PMID 28877994]; RALBP1 (IntAct) [PMID 28877994]; RALY (IntAct) [PMID 28877994]; RAMP1 (BioGRID) [PMID 33961781]; RARS1 (IntAct) [PMID 28877994]; RBBP5 (IntAct) [PMID 28877994]; RBM4 (IntAct) [PMID 28877994]; RCN1 (IntAct) [PMID 28877994]; RDX (IntAct) [PMID 28877994]; RECQL4 (BioGRID) [PMID 29229926]; REPS1 (IntAct) [PMID 28877994]; RFC4 (IntAct) [PMID 28877994].
SNX9 interacts with RNF145 (BioGRID) [PMID 33961781]; RNGTT (BioGRID) [PMID 27432908]; RNH1 (IntAct) [PMID 28877994]; RNPS1 (IntAct) [PMID 17353931]; RP2 (IntAct) [PMID 28877994]; RPL4 (IntAct) [PMID 28877994]; RPL5 (IntAct) [PMID 28877994]; RPL6 (IntAct) [PMID 28877994]; RPLP0 (IntAct) [PMID 28877994]; RPN1 (IntAct) [PMID 28877994]; RPRD1B (IntAct) [PMID 28877994]; RPSA (IntAct) [PMID 28877994]; RPTOR (BioGRID) [PMID 25940091]; RRBP1 (IntAct) [PMID 28877994]; RSPRY1 (IntAct) [PMID 28877994]; RTF2 (IntAct) [PMID 28877994]; RUNX1 (BioGRID) [PMID 28533407]; SAFB (IntAct) [PMID 28877994]; SDC4 (IntAct) [PMID 28877994]; SEC13 (IntAct) [PMID 28877994]; SEC23A (IntAct) [PMID 28877994]; SEC23B (IntAct) [PMID 28877994]; SEC24C (IntAct) [PMID 28877994]; SEH1L (IntAct) [PMID 28877994]; SEMA7A (IntAct) [PMID 28877994].
SNX9 interacts with SEPHS1 (IntAct) [PMID 28877994]; SEPTIN2 (IntAct) [PMID 28877994]; SEPTIN7 (IntAct) [PMID 28877994]; SERPINB1 (IntAct) [PMID 28877994]; SERPINH1 (IntAct) [PMID 28877994]; SET (IntAct) [PMID 28877994]; SETD1A (IntAct) [PMID 28877994]; SF1 (IntAct) [PMID 28877994]; SF3A2 (BioGRID) [PMID 35831314]; SFPQ (IntAct) [PMID 28877994]; SGF29 (IntAct) [PMID 28877994]; SGTA (IntAct) [PMID 28877994]; SH3GL1 (IntAct) [PMID 28877994]; SH3KBP1 (IntAct) [PMID 28877994]; SHKBP1 (IntAct) [PMID 28877994]; SIPA1L3 (IntAct) [PMID 28877994]; SIRT6 (BioGRID) [PMID 34244565]; SIRT7 (BioGRID) [PMID 22586326]; SLBP (IntAct) [PMID 28877994]; SLC1A3 (BioGRID) [PMID 35271311]; SLC2A1 (IntAct) [PMID 28877994]; SLC2A3 (IntAct) [PMID 28877994]; SLC2A8 (BioGRID) [PMID 35271311]; SLC31A1 (BioGRID) [PMID 35271311]; SLC3A2 (IntAct) [PMID 28877994].
SNX9 interacts with SLU7 (BioGRID) [PMID 33961781]; SMN1 (IntAct) [PMID 28877994]; SMN2 (IntAct) [PMID 28877994]; SMPDL3B (IntAct) [PMID 28877994]; SMTN (IntAct) [PMID 28877994]; SNRNP70 (IntAct) [PMID 28877994]; SNW1 (IntAct) [PMID 28877994]; SNX18 (IntAct) [PMID 23085988]; SNX33 (IntAct/BioGRID) [PMID 19487689, 20964629, 23085988]; SNX8 (IntAct) [PMID 23085988]; SORBS1 (IntAct) [PMID 28877994]; SORBS2 (IntAct) [PMID 28877994]; SORBS3 (IntAct) [PMID 28877994]; SORD (IntAct) [PMID 28877994]; SOS1 (IntAct/HPRD) [PMID 14679214]; SOS2 (IntAct/HPRD) [PMID 14679214]; SPECC1 (IntAct) [PMID 28877994]; SPECC1L (IntAct) [PMID 28877994]; SPINT1 (IntAct) [PMID 28877994]; SPTAN1 (IntAct) [PMID 28877994]; SPTBN1 (IntAct) [PMID 28877994]; SQSTM1 (IntAct) [PMID 28877994]; SRC (IntAct/BioGRID) [PMID 28877994, 36736316]; SRRM2 (IntAct) [PMID 28877994]; SRRT (IntAct) [PMID 28877994].
SNX9 interacts with SSB (IntAct) [PMID 28877994]; SSR1 (IntAct) [PMID 28877994]; STARD10 (IntAct) [PMID 28877994]; STAU1 (BioGRID) [PMID 36232890]; STK11 (BioGRID) [PMID 33961781]; STOML2 (IntAct) [PMID 28877994]; STON2 (IntAct) [PMID 28877994]; STRAP (IntAct) [PMID 28877994]; STUB1 (IntAct) [PMID 28877994]; STX3 (IntAct) [PMID 28877994]; SUGP1 (IntAct) [PMID 28877994]; SUGT1 (IntAct) [PMID 28877994]; SWSAP1 (IntAct) [PMID 31665741]; SYNCRIP (IntAct) [PMID 28877994]; SYNJ1 (IntAct/BioGRID) [PMID 16137687, 28514442, 28877994, 33961781]; SYNPO (IntAct) [PMID 28877994]; TALDO1 (IntAct) [PMID 28877994]; TARDBP (IntAct) [PMID 28877994]; TBC1D2 (IntAct) [PMID 28877994]; TBC1D4 (IntAct) [PMID 28877994]; TBL1XR1 (IntAct) [PMID 28877994]; TBL2 (IntAct) [PMID 28877994]; TCEA1 (IntAct) [PMID 28877994]; TCOF1 (IntAct) [PMID 28877994]; TEC (BioGRID) [PMID 36736316].
SNX9 interacts with TES (BioGRID) [PMID 28378594]; TFG (IntAct) [PMID 28877994]; TFRC (IntAct) [PMID 28877994]; THG1L (IntAct) [PMID 28877994]; THOC6 (IntAct) [PMID 28877994]; TIMM50 (IntAct) [PMID 28877994]; TIPARP (BioGRID) [PMID 35439318]; TJP1 (IntAct) [PMID 28877994]; TJP2 (IntAct) [PMID 28877994]; TJP3 (IntAct) [PMID 28877994]; TMEM43 (IntAct) [PMID 28877994]; TMOD1 (IntAct) [PMID 28877994]; TMOD3 (IntAct) [PMID 28877994]; TMPO (IntAct) [PMID 28877994]; TNK2 (IntAct/BioGRID/HPRD) [PMID 11799118, 16137687, 16316319]; TNKS1BP1 (IntAct) [PMID 28877994]; TNRC6A (IntAct) [PMID 28877994]; TNRC6B (IntAct) [PMID 28877994]; TOM1 (IntAct) [PMID 28877994]; TOMM40 (IntAct) [PMID 28877994]; TPM1 (IntAct) [PMID 28877994]; TRIM28 (IntAct) [PMID 28877994]; TRIM31 (BioGRID) [PMID 34650049]; TRIM67 (BioGRID) [PMID 36215168]; TRIOBP (IntAct) [PMID 28877994].
SNX9 interacts with TUBA1B (IntAct) [PMID 28877994]; TUFM (IntAct) [PMID 28877994]; TWF1 (IntAct) [PMID 28877994]; TWF2 (IntAct) [PMID 28877994]; UACA (IntAct) [PMID 28877994]; UBB (IntAct) [PMID 28877994]; UBC (IntAct) [PMID 20491914]; UBXN1 (IntAct) [PMID 28877994]; UNC45A (IntAct) [PMID 28877994]; USP5 (IntAct) [PMID 28877994]; USP7 (IntAct) [PMID 28877994]; VCL (IntAct) [PMID 28877994]; VCP (IntAct) [PMID 28877994]; VIL1 (IntAct) [PMID 28877994]; VPS26A (IntAct) [PMID 28877994]; VPS37B (IntAct) [PMID 28877994]; VTA1 (IntAct) [PMID 28877994]; WAS (IntAct/DIP/BioGRID) [PMID 17242350, 19487689]; WASL (IntAct/BioGRID) [PMID 18388313]; WDR1 (IntAct) [PMID 28877994]; WDR18 (IntAct) [PMID 28877994]; WDR5 (IntAct) [PMID 28877994]; WDR77 (IntAct) [PMID 28877994]; WDR82 (IntAct) [PMID 28877994]; XRCC1 (IntAct) [PMID 28877994].
SNX9 interacts with XRCC5 (IntAct) [PMID 28877994]; XRCC6 (IntAct) [PMID 28877994]; XRN1 (IntAct) [PMID 28877994]; XRN2 (IntAct) [PMID 28877994]; YAP1 (IntAct) [PMID 28877994]; YBX1 (IntAct) [PMID 28877994]; YES1 (IntAct/BioGRID) [PMID 28877994, 36736316]; YWHAE (IntAct) [PMID 28877994]; ZBED1 (IntAct) [PMID 28877994]; ZCCHC3 (IntAct) [PMID 28877994]; ZFYVE21 (BioGRID) [PMID 20890123]; ZNF703 (IntAct) [PMID 28877994].